3'-5' RNA helicase activity (GO:0034458)
Caenorhabditis elegans, WormEnrichr library GO Molecular Function AutoRIF Predicted zscore

Set type: genes predicted for the term from their co-expression with genes already linked to it

Genes (200):
T07C4.3, egl-45, lex-1, npp-14, catp-6, lotr-1, nmy-2, bltp-2, herd-1, glp-1, rev-3, ints-2, tra-2, K11H3.4, T16G12.6, bath-14, polq-1, R11D1.1, K12D12.5, ztf-1, Y35H6.3, citk-2, npp-3, athp-2, smgl-1,
tim-1, hcp-4, pid-5, ego-1, smgl-2, rad-50, rtel-1, Y37H2A.18, npp-15, B0001.2, morc-1, cyk-3, drh-3, fbxa-198, R10H10.7, coh-3, msh-6, T23H2.3, nefr-1, vps-8, mus-101, rde-1, mut-7, Y32B12B.4, athp-1,
smc-5, K05C4.4, R05D3.12, rpc-1, M116.5, drp-1, parg-1, cep-1, npp-6, xpf-1, let-716, pold-1, him-6, ints-1, wrn-1, F55A11.4, mel-28, eri-1, met-2, C16A11.3, F26G1.1, msh-5, F52C6.3, coh-4, cku-70,
C17G10.1, rga-3, H05L14.2, dgk-4, hcp-1, bmk-1, ddb-1, sart-3, fbxa-197, prg-1, F01G4.4, bath-34, msh-2, dcaf-1, set-5, mut-14, sin-3, znfx-1, Y53C10A.1, F55A3.7, C16A11.5, R07B7.2, ubr-5, smc-6, C16C8.21,
F54B3.1, D1044.6, pid-4, K11H3.8, smc-4, aspm-1, him-17, B0250.7, bath-21, K06B9.4, him-1, ddx-19, npp-21, Y71H2B.5, M162.9, C30G12.6, zim-3, H04D03.2, hrpk-2, T26A5.2, Y57A10A.2, toe-1, mip-2, mre-11, parn-1,
gcn-2, lrg-1, C09D4.4, dom-3, T14B4.1, elpc-1, apc-1, nyn-1, npp-10, dcr-1, tpp-2, ecps-1, mtr-4, spd-5, cua-1, fcd-2, Y57A10A.1, Y110A7A.9, R119.1, pole-1, trr-1, htp-3, Y37H2A.7, bath-7, gon-4,
such-1, fbxa-203, duo-3, tbcd-1, glh-3, rmh-1, bath-11, apc-17, F25G6.9, let-363, heri-1, atl-1, cec-6, dna-2, F54D10.4, btf-1, bath-12, C27F2.7, hrde-1, sep-1, hpo-40, npp-12, ubr-4, ythc-2, mip-1,
F54E12.2, C18H2.2, zyg-9, bath-19, rad-54.L, C16A11.4, dhc-1, wago-1, scc-1, Y57A10A.4, rod-1, C28A5.1, rrf-3, F45F2.10, isw-1, hcp-2, dars-2, duo-1, hira-1, Y57A10A.7, smg-3, klp-19, set-24, clk-2, snpc-4
